Organism: Homo sapiens
Source: Enrichr library GTEx Tissues V8 2023
Set type: genes expressed above or below average in a tissue or tissue sample
Resource: https://gtexportal.org/home/

Up-regulated or higher (100):
GOLGA8B IFT140 KATNAL2 CRYGN FGFRL1 S100A5 DIO1 LIPG KCNJ16 IL15 ZNF804B SLC26A7 NUPR1 NPNT MNMIP1 SNX22 ZNF90 LRP8 AFAP1L2 MSANTD2 ISM1 KCNC3 NKX2-1 LCN12 RECQL5
FSCN2 IVD COL23A1 CYTH2 PAN2 RHPN1 RGL3 BMP8A SLC4A11 PLA2R1 INPP5J ZNF486 WDR86 OR2A1 PABPC1L PARM1 HIRA CLN5 FOXE1 TCERG1L PBX4 SUCNR1 SNX1 KLHL14 LRP2
SALL4 GAL3ST3 PLEKHH1 PAX8 TG MUC15 PKHD1L1 HOOK3 PRTG SLC25A29 SLC5A8 DMRT3 GOLGA8M RCBTB1 ZNF114 DRC11 IYD SALL1 CRABP1 PRKX LRRC75B SLC16A11 TSHR ATP13A4 EXOC3L2
MPPED2 MROH1 TPO COL4A3 ZBED2 DAPK2 TLE6 SLC26A4 PLVAP WDR72 SCX HHEX C16orf89 SLC12A8 PLA2G6 TPMT PDE8B MT1F SLC17A5 OR2A42 EPOR FRAS1 GLCCI1 ADM2 GRK1

Gene list: Thyroid Female 60-69
